nephrotic syndrome
Drosophila melanogaster, Alliance of Genome Resources disease annotations

A nephrosis characterized by marked increase in glomerular protein permeability resulting in marked elevation of urine protein levels, hypoalbuminemia, hyperlipidemia, and hypercoagulability.

Identifier: DOID:1184
Synonyms: Nephrotic Syndromes
Parent terms: is a syndrome; is a nephrosis
Child terms with annotated genes: Schimke immuno-osseous dysplasia (1); Pierson syndrome (1); lipoid nephrosis (2); familial nephrotic syndrome (26)
Evidence codes: IEA electronic annotation

Associated genes (84):
- Acat1 (Acetyl-CoA acetyltransferase 1): marker via orthology, IEA based on Acat1 (Rno)
- Acer (Angiotensin-converting enzyme-related): implicated via orthology, IEA based on Ace (Rno)
- amd (alpha methyl dopa-resistant): marker via orthology, IEA based on Ddc (Rno)
- Ance (Angiotensin converting enzyme): implicated via orthology, IEA based on Ace (Rno)
- Apoltp (Apolipoprotein lipid transfer particle): marker via orthology, IEA based on Apob (Rno)
- atk (artichoke): marker via orthology, IEA based on IGFALS (Hsa)
- cact (cactus): marker via orthology, IEA based on NFKBIA (Hsa)
- cDIP (Common Dpr-interacting protein): marker via orthology, IEA based on IGFALS (Hsa)
- CG17633 (uncharacterized protein): marker via orthology, IEA based on CPB2 (Hsa)
- CG18095 (uncharacterized protein): marker via orthology, IEA based on IGFALS (Hsa)
- CG18417 (uncharacterized protein): marker via orthology, IEA based on CPB2 (Hsa)
- CG2915 (uncharacterized protein): marker via orthology, IEA based on CPB2 (Hsa)
- CG3108 (uncharacterized protein): marker via orthology, IEA based on CPB2 (Hsa)
- CG32379 (uncharacterized protein): marker via orthology, IEA based on CPB2 (Hsa)
- CG33253 (uncharacterized protein): implicated via orthology, IEA based on Nphs2 (Mmu), mec-2 (Cel)
- CG34448 (uncharacterized protein): implicated via orthology, IEA based on Lipc (Rno)
- CG4017 (uncharacterized protein): marker via orthology, IEA based on CPB2 (Hsa)
- CG42264 (uncharacterized protein): marker via orthology, IEA based on CPB2 (Hsa)
- CG42346 (uncharacterized protein): marker via orthology, IEA based on IGFALS (Hsa)
- CG4408 (uncharacterized protein): marker via orthology, IEA based on CPB2 (Hsa)
- CG8112 (uncharacterized protein): marker via orthology, IEA based on Soat2 (Rno)
- CG8539 (uncharacterized protein): marker via orthology, IEA based on CPB2 (Hsa)
- CG8560 (uncharacterized protein): marker via orthology, IEA based on CPB2 (Hsa)
- CG8562 (uncharacterized protein): marker via orthology, IEA based on CPB2 (Hsa)
- CG8563 (uncharacterized protein): marker via orthology, IEA based on CPB2 (Hsa)
- cindr (CIN85 and CD2AP related): implicated, CEA (P{UAS-cindr.RNAi.U}unspecified) PMID:28164240; CEA (P{TRiP.HMS01892}unspecified) PMID:28164240; CEA (P{TRiP.GLV21035}unspecified) PMID:28164240; 1 more
- conv (convoluted): marker via orthology, IEA based on IGFALS (Hsa)
- Coq2 (Coenzyme Q biosynthesis protein 2): implicated, CEA (P{TRiP.HMC03492}unspecified) PMID:28428331; CEA (P{TRiP.JF02380}unspecified) PMID:28428331
- Coq6 (Coenzyme Q6): implicated, CEA (P{GD4930}unspecified) PMID:28428331 | implicated via orthology, IEA based on COQ6 (Sce)
- Coq8 (Coenzyme Q8): implicated, CEA (P{TRiP.GL01574}unspecified) PMID:28428331; CEA (P{TRiP.GL00260}unspecified) PMID:28428331; CEA (P{TRiP.HMS04484}unspecified) PMID:28428331
- Ctns (Cystinosin): implicated via orthology, IEA based on CTNS (Hsa)
- CtsL1 (Cathepsin L1): marker via orthology, IEA based on Ctsl (Rno)
- CtsL4 (Cathepsin L4): marker via orthology, IEA based on Ctsl (Rno)
- Dap160 (Dynamin associated protein 160): implicated via orthology, IEA based on Itsn2 (Mmu)
- Ddc (Dopa decarboxylase): marker via orthology, IEA based on Ddc (Rno)
- Gapvd1 (GTPase activating protein and VPS9 domains 1): implicated, CEA (P{KK105758}unspecified) PMID:29959197; CEA (P{GD9179}unspecified) PMID:29959197
- Gpxl (Glutathione peroxidase-like): marker via orthology, IEA based on GPX3 (Hsa)
- Gtpx (Glutathione peroxidase homolog with thioredoxin peroxidase activity): marker via orthology, IEA based on GPX4 (Hsa)
- hbs (hibris): implicated via orthology, IEA based on Nphs1 (Mmu), nphs1 (Dre), syg-2 (Cel) | marker via orthology, IEA based on Nphs1 (Rno)
- Irk3 (Inwardly rectifying potassium channel 3): marker via orthology, IEA based on Kcnj1 (Rno)
- kirre (kin of irre): implicated, CEA (P{KK107679}unspecified) PMID:32461236; CEA (P{GD14476}unspecified) PMID:19515699; CEA (P{GD14476}unspecified) PMID:32047005; 1 more | implicated via orthology, IEA based on syg-1 (Cel)
- kug (kugelei): implicated via orthology, IEA based on Fat1 (Mmu)
- LpR1 (Lipophorin receptor 1): marker via orthology, IEA based on Vldlr (Rno)
- LpR2 (Lipophorin receptor 2): marker via orthology, IEA based on Vldlr (Rno)
- Mad (Mothers against dpp): marker via orthology, IEA based on Smad1 (Rno)
- Mcr (Macroglobulin complement-related): marker via orthology, IEA based on A2m (Rno)
- mdy (midway): marker via orthology, IEA based on Dgat1 (Rno)
- mino (minotaur): marker via orthology, IEA based on Gpam (Rno)
- Mpv17 (Mitochondrial inner membrane protein MPV17): implicated via orthology, IEA based on Mpv17 (Mmu)
- Nach (nach): implicated via orthology, IEA based on Scnn1b (Rno)
- nec (necrotic): marker via orthology, IEA based on SERPINC1 (Hsa)
- Nep3 (Neprilysin 3): marker via orthology, IEA based on Ece1 (Rno)
- Nepl12 (Neprilysin-like 12): marker via orthology, IEA based on Ece1 (Rno)
- Nepl15 (Neprilysin-like 15): marker via orthology, IEA based on Ece1 (Rno)
- Nepl19 (Neprilysin-like 19): marker via orthology, IEA based on Ece1 (Rno)
- Nepl21 (Neprilysin-like 21): marker via orthology, IEA based on Ece1 (Rno)
- Nepl7 (Neprilysin-like 7): marker via orthology, IEA based on Ece1 (Rno)
- Nos (Nitric oxide synthase): marker via orthology, IEA based on Nos1 (Rno)
- ppk (pickpocket): implicated via orthology, IEA based on Scnn1b (Rno)
- ppk12 (pickpocket 12): implicated via orthology, IEA based on Scnn1b (Rno)
- ppk16 (pickpocket 16): implicated via orthology, IEA based on Scnn1b (Rno)
- ppk22 (pickpocket 22): marker via orthology, IEA based on Scnn1g (Rno)
- ppk28 (pickpocket 28): implicated via orthology, IEA based on Scnn1b (Rno)
- ppk8 (pickpocket 8): implicated via orthology, IEA based on Scnn1b (Rno)
- RhoGDI (RhoGDI): implicated via orthology, IEA based on Arhgdia (Mmu)
- rst (roughest): implicated via orthology, IEA based on syg-1 (Cel)
- sns (sticks and stones): marker via orthology, IEA based on Nphs1 (Rno) | implicated, CEA (P{KK108577}unspecified) PMID:32461236 | implicated via orthology, IEA based on Nphs1 (Mmu), nphs1 (Dre), syg-2 (Cel)
- Sod2 (Superoxide dismutase 2 (Mn)): marker via orthology, IEA based on SOD2 (Hsa)
- Sply (Sphingosine-1-phosphate lyase): implicated, CEA (P{PZ}Sply<05091>) PMID:28165339
- Spn27A (Serpin 27A): marker via orthology, IEA based on SERPINC1 (Hsa)
- Spn28B (Serpin 28B): marker via orthology, IEA based on SERPINC1 (Hsa)
- Spn28Da (Serpin 28Da): marker via orthology, IEA based on SERPINC1 (Hsa)
- Spn28Db (Serpin 28Db): marker via orthology, IEA based on SERPINC1 (Hsa)
- Spn28F (Serpin 28F): marker via orthology, IEA based on SERPINC1 (Hsa)
- Spn31A (Serpin 31A): marker via orthology, IEA based on SERPINC1 (Hsa)
- Spn38F (Serpin 38F): marker via orthology, IEA based on SERPINC1 (Hsa)
- Spn42Dd (Serpin 42Dd): marker via orthology, IEA based on SERPINC1 (Hsa)
- Spn43Aa (Serpin 43Aa): marker via orthology, IEA based on SERPINC1 (Hsa)
- Spn47C (Serpin 47C): marker via orthology, IEA based on SERPINC1 (Hsa)
- Spn53F (Serpin 53F): marker via orthology, IEA based on SERPINC1 (Hsa)
- Spn88Ea (Serpin 88Ea): marker via orthology, IEA based on Serpinc1 (Rno); IEA based on SERPINC1 (Hsa)
- Spn88Eb (Serpin 88Eb): marker via orthology, IEA based on SERPINC1 (Hsa); IEA based on Serpinc1 (Rno)
- srl (spargel): marker via orthology, IEA based on Ppargc1a (Rno)
- tsr (twinstar): marker via orthology, IEA based on Cfl1 (Rno)

Further genes annotated to more specific terms (23):
Nup160, Nup107, DAAM, Nup93-2, Tbc1d8-9, Dgkepsilon, Marcal1, Gcn5, Nup75, Nup133, Nup93-1, CG42673, CG42540, Gel, Kank, LanA, CG13950, by, Stat92E, AnxB9, Magi, Nup205, qua
